Organism: Homo sapiens
Source: ChEA3 tissue library, colon
Content: genes co-expressed with the factor in samples of this tissue

Co-expressed genes (300):
MFSD8, PTPDC1, ZNF226, NAA16, ZNF507, C14orf119, CCDC7, SPRTN, CAAP1, TTC33, ATF1, RP11-244H3.4, RSBN1L, RNPC3, DDX20, AC004980.7, LINS1, ZSCAN16, FSAF1, COPS5, ZNF577, DR1, TMED5, RP11-849H4.2, CCNT2,
ECD, TBC1D31, ISCA1, METTL14, PIBF1, TENT2, PKN2, STAM2, TMEM69, VCPKMT, BBS1, OXNAD1, EMC4, SPIDR, TBCK, DYNLT2, TAMM41, POMK, RP11-20I23.3, RETREG3, ANKMY1, POLR2I, RP11-77K12.1, NDUFC2-KCTD14, C1orf52,
GTF2E1, PSTK, ARID4B, ATAT1, BOLA3, ZNF606, NDUFA7, ZFP64, TCERG1, SUPT7L, SUPT3H, ZNF767P, COMMD10, INTS4, ANAPC10, UBA5, SDAD1, GRHL2, TMEM60, ZBED5, TUBGCP5, CACUL1, ABCC11, ARL6IP6, SOCS4,
STX8, AC241585.1, MTHFD2L, CDADC1, SLC29A3, RPS27L, TSLIG1, CDKAL1, COG1, CCDC159, TTLL4, UBE2L5, CAMTA1, APBA3, TMSB4XP4, TTC17, MCEE, DNAJC15, CTC-487M23.8, GALT, IFT74, C19orf53, DCAF6, OGFOD1, ETFRF1,
PLPBP, DFFB, ATP5PF, POLE2, TRIP4, F8A3, HACE1, PEDS1, EXOSC3, ZNF346, ASCC1, OST4, DOP1A, NOL7, LONRF3, OTUB1, NDUFAF6, LRRC24, OARD1, DDX12P, GSS, PDCL3, LLPH, ZNF576, AC011513.3,
ORC3, METAP1, RP11-561C5.4, CWC22, PIAS1, AUP1, ZNF691, ALG9, TIGD2, AC104532.2, MARCHF3, ERCC8, ZNHIT6, POU2F1, PIN1, FARS2, BFAR, BLOC1S4, CDPF1, ST7L, SPA17, WASH3P, NPHP3-ACAD11, ZNF706, GARIN5A,
SH3BGRL3, DCAKD, EIF2B1, TRMT11, TMEM134, IQCK, PDSS2, PPIL6, C12orf43, SLC35E2A, GMCL1, LNP1, SLC25A53, C1orf210, SLC38A6, COMMD7, C1orf74, DTNBP1, TMEM230, ZNF232, MANSC1, DHX35, ZNF586, KHDC4, COA4,
RP11-196G11.1, PSMD10, TCHP, GPATCH2L, MPV17, PCTP, TMLHE, GOLGA7, RNF146, SBDSP1, POP4, MRPL43, RP5-874C20.8, RP11-474G23.1, METTL15, BLZF1, RBIS, ARB2A, SPRYD4, RAD51B, RP11-26J3.4, NUP42, C1orf174, MRFAP1L1, PEX14,
ABHD13, DPY19L2P3, RAB4B-EGLN2, UFM1, PAM16, STPG1, PLPP6, CCL15-CCL14, ATP23, ATP7A, PIP4K2C, PRSS3, NUDT16L2P, C20orf96, SYNJ2BP-COX16, MTERF1, IMMP1L, ZNG1F, RP11-80H5.5, RBX1, C1orf50, TOP3A, C10orf95, AL358852.1, ADGRF3,
STX5, GATB, TMEM143, SDCCAG8, SARNP, EWSR1, HAUS2, TMEM217, HAUS7, DTD2, ST3GAL6, CARINH, ATXN1, FOLR2, RAB2A, RP4-613B23.5, PRPF40A, MTRR, ERI2, NDUFB6, CMC1, ZFR, ATP6AP1, C9orf152, RP1-169K13.3,
RP11-371E8.4, SFXN5, TIGAR, FKBP2, TMEM70, RP11-404P21.8, SUCLG1, MORN1, SIDT1, RNF5, OGDH, SDHAF4, TIMM8A, NELFE, ZCCHC10, RP11-255H23.2, AIFM2, SMIM15, BRME1, RP11-302M6.4, COX6C, BORCS8-MEF2B, SMIM19, DCUN1D1, PIN4,
SQOR, CHMP6, PBDC1, ELP4, RP11-977G19.10, GDF9, NSRP1, CYTH1, GPATCH2, NRF1, ALG6, NDUFA12, PRR15L, OSGIN1, SIRT7, ZNRF2, STAMBPL1, KXD1, CCR10, DHX16, CCDC18, AK8, GTF3C5, BIN3, COPE

Transcription factor: NR2C1 (nuclear receptor subfamily 2 group C member 1)
